regulation of synaptic vesicle transport
Homo sapiens, Gene Ontology annotations

Any process that modulates the frequency, rate or extent of synaptic vesicle transport.

Identifier: GO:1902803
Parent terms: is a regulation of cellular process; is a regulation of transport
Regulates: regulates synaptic vesicle transport
Child terms with annotated genes: positive regulation of synaptic vesicle transport (2); regulation of anterograde synaptic vesicle transport (2)
Aspect: biological process
Evidence codes: IEA electronic annotation; ISS sequence or structural similarity; NAS non-traceable author statement; TAS traceable author statement

Genes annotated directly (3):
- PRKN (parkin RBR E3 ubiquitin protein ligase): involved in, NAS PMID:21563316
- PINK1 (PTEN induced kinase 1): involved in, TAS PMID:21563316
- LRRK2 (leucine rich repeat kinase 2): involved in, TAS PMID:21563316; ISS (occurs in terminal bouton; occurs in cerebral cortex neuron); IEA

Further genes annotated to more specific terms (2):
- MAP2 (microtubule associated protein 2)
- BORCS5 (BLOC-1 related complex subunit 5)
